# positive regulation of mating-type specific transcription, DNA-templated

Organism: Candidozyma auris
Source: Gene Ontology annotations
Aspect: biological process
Evidence codes: IEA electronic annotation

Any mating-type specific process that activates or increases the rate of cellular DNA-templated transcription.

Genes annotated directly (1):
- CJI97_005719: acts upstream of or within, IEA

Identifier: GO:0045895
Synonyms: positive regulation of mating-type specific transcription, DNA-dependent; up regulation of transcription, mating-type specific; up-regulation of transcription, mating-type specific; upregulation of transcription, mating-type specific
Parent terms: is a regulation of mating-type specific transcription, DNA-templated; is a positive regulation of DNA-templated transcription
